Organism: Mus musculus
Source: miEAA, GO Annotations indirect mature

microRNAs (12):
- mmu-miR-1192
- mmu-miR-1264-3p
- mmu-miR-129-5p
- mmu-miR-139-5p
- mmu-miR-145a-5p
- mmu-miR-181c-3p
- mmu-miR-27a-3p
- mmu-miR-27a-5p
- mmu-miR-450a-5p
- mmu-miR-486a-5p
- mmu-miR-495-3p
- mmu-miR-694

microRNA set: negative regulation of stress-activated MAPK cascade (GO:0032873)
